negative regulation of iron ion transport
Aspergillus nidulans FGSC A4, Gene Ontology annotations

Any process that stops, prevents, or reduces the frequency, rate or extent of the directed movement of iron ions into, out of or within a cell, or between cells, by means of some agent such as a transporter or pore.

Identifier: GO:0034757
Synonyms: down regulation of iron ion transport; down-regulation of iron ion transport; downregulation of iron ion transport; negative regulation of iron transport
Parent terms: is a regulation of iron ion transport; is a negative regulation of monoatomic ion transport
Regulates: negatively regulates iron ion transport
Aspect: biological process
Evidence codes: IEA electronic annotation; IMP mutant phenotype

Genes annotated directly (2):
- sreA (siderophore transcription factor SreA): involved in, IEA | acts upstream of or within, IMP PMID:9988696
- hapX (bZIP transcription factor HapX): acts upstream of or within, IMP PMID:17568774
